Organism: Schizosaccharomyces pombe
Source: Gene Ontology annotations
Aspect: cellular component
Evidence codes: IPI physical interaction

Genes annotated directly (2):
- klp5 (kinesin-8 family plus-end directed microtubule motor Klp5): part of, IPI with klp6 PMID:11967147
- klp6 (kinesin-8 family plus-end directed microtubule motor Klp6): part of, IPI with klp5 PMID:11967147

GO term: kinesin I complex
A complex of two kinesin heavy chains and two kinesin light chains.
Identifier: GO:0016938
Parent terms: is a kinesin complex
